Set: FAM83H
Species: Homo sapiens
Database: Harmonizome dataset Pathway Commons Protein-Protein Interactions
Description: family with sequence similarity 83, member H. The protein encoded by this gene plays an important role in the structural development and calcification of tooth enamel. Defects in this gene are a cause of amelogenesis imperfecta type 3 (AI3). [provided by RefSeq, Mar 2010] (NCBI Entrez Gene Database, 286077)
Link: http://www.ncbi.nlm.nih.gov/gene/286077
Set type: interacting protein
Association: protein-protein associations from low-throughput or high-throughput protein-protein interaction data
Measurement: association by data aggregation

Genes (569):
AAK1, ACACA, ACOT8, ACOX1, ACTL6A, ACTN4, ADAM22, ADGRV1, AGRN, AHCYL1, AHCYL2, AHNAK, AHSA1, AIMP1, AIMP2, ALB, ALDH18A1, ALDH3A2, ALPP, ALYREF, ANXA2, AP2A1, AP2M1, APC, APOB,
ARG1, ARHGEF17, ARHGEF2, ATP5F1A, AURKA, AURKB, AXIN1, AZI2, BACH1, BAG2, BANF1, BBS9, BCAP31, BMP2K, C1QBP, CACYBP, CAD, CALCOCO2, CALD1, CAMK2D, CAMK2G, CAMKK2, CAMSAP2, CAMSAP3, CAT,
CBX1, CCDC117, CCDC77, CCNT1, CCT2, CCT3, CCT6A, CCT7, CDC14A, CDC37, CDC42EP1, CDC5L, CDK11A, CDK17, CDK3, CELF1, CELF2, CEP97, CHORDC1, CHUK, CKAP4, CLASP2, CLTC, CNOT6, COL8A1,
COPA, COPB1, COPB2, COPS5, CPS1, CROCC, CRY1, CRY2, CSE1L, CSNK1A1, CSNK1A1L, CSNK1D, CSNK1E, CSNK2A1, CTNNA1, CTNNB1, CUL2, DARS1, DBR1, DCD, DDR1, DDX21, DDX5, DHX15, DHX9,
DIAPH3, DLAT, DLST, DNAJC10, DSC1, DSG1, DSG2, DSP, DST, DVL2, DYNC1H1, DYNC1I2, DYNC1LI1, DYNC1LI2, DYNLL1, DYNLL2, EEA1, EEF1D, EEF1G, EFTUD2, EGFR, EIF3A, EIF3B, EIF3C, EIF3E,
EIF3F, EIF3I, EIF3L, EIF4A1, EIF4G2, EIF5A, ELAVL1, ELOB, ENKD1, EPM2AIP1, EPPK1, EPRS1, ERI2, EXOSC10, FAM110A, FAM110B, FAM110C, FAM199X, FARP2, FER, FKBP4, FKBP5, FLG2, FLII, FLNB,
FLOT1, FLOT2, FOLR1, FRG1, FYTTD1, GAK, GANAB, GAPDH, GAPVD1, GCN1, GEMIN5, GIPC1, GNAI1, GNAI2, GNAI3, GNAS, GNB2, GNG12, GNL3, GOLGA2, GOLGB1, GPI, GPRC5A, GRIA4, GSK3A,
GSK3B, GTF2I, H1-1, H1-4, H4C6, HDAC1, HDAC6, HEBP1, HERC1, HIRA, HLTF, HMMR, HNRNPA1, HNRNPA1L2, HNRNPA2B1, HNRNPA3, HNRNPAB, HNRNPC, HNRNPD, HNRNPDL, HNRNPF, HNRNPH1, HNRNPK, HNRNPL, HNRNPM,
HNRNPR, HNRNPU, HNRNPUL1, HNRNPUL2, HRNR, HSD17B4, HSP90AA1, HSP90AB1, HSPA1B, HSPA5, HSPA8, HSPB1, HTATSF1, IARS1, IDS, IKBKE, IKBKG, ILF2, ILF3, IPO7, IQCB1, IQGAP1, IQGAP3, ITGB4, JUP,
KARS1, KLB, KLHDC3, KLHL40, KRT1, KRT10, KRT13, KRT14, KRT15, KRT16, KRT17, KRT18, KRT19, KRT2, KRT5, KRT6A, KRT6B, KRT7, KRT73, KRT77, KRT8, KRT80, KRT9, KTN1, LAGE3,
LARP1, LARS1, LGALS3BP, LMNA, LRRFIP2, LTV1, MAGOH, MAP2, MAP3K11, MAPK14, MAPK8, MARK1, MARK2, MARK3, MARK4, MATR3, MCC, MELK, MET, MIF, MRE11, MSH6, MTA2, MTREX, MVP,
MYBBP1A, MYH2, MYH9, MYLK2, MZT2A, MZT2B, NACA4P, NAP1L1, NARF, NAT10, NIP7, NME1, NME2P1, NOL8, NONO, NOP2, NPM1, NQO2, NSUN2, NUCLEOLIN, NUDC, NUDCD3, NUMA1, OGT, OTUD4,
PABPC1, PABPC4, PCBP1, PCM1, PCMTD2, PDCD7, PDHB, PDPK1, PER1, PER2, PFKP, PFN1, PGK1, PHF5A, PIM1, PIMREG, PKM, PKN1, PKN2, PLCE1, PLEC, POLR2E, PPIA, PPIH, PPP2R1A,
PPP5C, PPP6R3, PRDX1, PRDX4, PRKAA1, PRKAA2, PRKAB1, PRKAB2, PRKAG1, PRKAG2, PRKCA, PRKCD, PRKDC, PRMT1, PRMT5, PRPF19, PRPF3, PRPF4, PRPF6, PRPF8, PRR14L, PSMA2, PSMA6, PSMA7, PSMC1,
PSMC2, PSMC3, PSMC4, PSMC5, PSMC6, PSMD1, PSMD12, PSMD2, PSMD3, PTBP1, PTBP2, PTBP3, PTGES3, PUF60, PUM1, QARS, RACK1, RAD50, RALY, RAN, RANBP2, RANGAP1, RARS1, RASAL2, RB1CC1,
RBBP7, RBM14, RBM4, RBMS1, RBMX, RCN1, RCN2, RNPC3, RPA2, RPAP3, RPL10, RPL10A, RPL11, RPL12, RPL13, RPL13A, RPL14, RPL15, RPL17, RPL18, RPL18A, RPL19, RPL23, RPL23A, RPL24,
RPL27, RPL3, RPL30, RPL31, RPL4, RPL5, RPL7, RPL7A, RPL8, RPLP0, RPN1, RPN2, RPS10, RPS11, RPS12, RPS13, RPS14, RPS15A, RPS16, RPS18, RPS19, RPS2, RPS20, RPS23, RPS24,
RPS25, RPS26, RPS27, RPS28, RPS3, RPS3A, RPS4X, RPS5, RPS6, RPS6KA1, RPS6KA3, RPS6KA4, RPS6KA6, RPS7, RPS8, RPS9, RPSA, RRBP1, RRP12, RRP36, RTN4RL2, RUVBL1, RUVBL2, SACK1B, SACK1D,
SACK1G, SACS, SAV1, SCN3A, SCRIB, SEC13, SEC16A, SEC23B, SERBP1, SERPINB12, SETX, SF3A1, SF3B1, SF3B2, SF3B3, SF3B4, SFPQ, SIK2, SIK3, SMARCA4, SMC2, SMC4, SNRNP200, SNRNP40, SNRNP48,
SNRPA1, SNRPB2, SNRPD2, SNRPD3, SNRPE, SNX22, SNX24, SPR, SPTAN1, SPTBN1, SQSTM1, SRP14, SRRM1, STIP1, STK10, STK3, STK33, STK4, STOM, STOX2, STUB1, SUB1, SUGP2, SUGT1, SUPT16H,
SURF4, SYK, SYNCRIP, TAB1, TAB2, TAF15, TAGLN2, TANK, TARDBP, TBK1, TCF20, TENT4A, TEX15, TFIP11, THOC2, TKT, TMEM33, TMOD3, TMTC2, TNIK, TNK1, TNK2, TNPO1, TOMM34, TP53BP1,
TPR, TRIM21, TRIM28, TRIM33, TSR1, TTC4, TTC9C, TTN, TUBA1B, TUBA1C, TUBA4A, TUBB, TUBB3, TUBB4B, UBA52, UBC, UBD, ULK3, UNC45A, UPF1, URI1, USP19, USP34, USP9X, USP9Y,
UTRN, VIPAS39, VPS13B, VPS33B, WDR5, XIRP1, XPC, XPO1, XRCC5, XRCC6, XRN2, YBX1, YWHAG, YWHAH, YWHAZ, ZMAT5, ZNF326, ZNF618, ZSWIM8
